Compound: Butaclamol
Species: Homo sapiens
Database: Probes & Drugs

Targets (18):
- HTR1A (5-hydroxytryptamine receptor 1A): biochemical pActivity 6.17
- HTR2C (5-hydroxytryptamine receptor 2C): biochemical pActivity 9.4
- HRH1 (histamine receptor H1): biochemical pActivity 6.41
- ADRA2C (adrenoceptor alpha 2C): biochemical pActivity 6.8
- DRD2 (dopamine receptor D2): biochemical pActivity 9.07
- DRD3 (dopamine receptor D3): biochemical pActivity 8.77
- DRD4 (dopamine receptor D4): biochemical pActivity 7.29
- HTR1F (5-hydroxytryptamine receptor 1F): biochemical pActivity 5.41
- HTR2A (5-hydroxytryptamine receptor 2A): biochemical pActivity 8.3
- ADRA2A (adrenoceptor alpha 2A): biochemical pActivity 6.51
- DRD5 (dopamine receptor D5): biochemical pActivity 7.57
- DRD1 (dopamine receptor D1): biochemical pActivity 8.52
- ADRA2B (adrenoceptor alpha 2B): biochemical pActivity 7.92
- ADRA1A (adrenoceptor alpha 1A): biochemical pActivity 7.26
- HTR6 (5-hydroxytryptamine receptor 6): biochemical pActivity 7.5
- HTR3A (5-hydroxytryptamine receptor 3A): biochemical pActivity 5.74
- HTR7 (5-hydroxytryptamine receptor 7): biochemical pActivity 7.05
- SIGMAR1 (sigma receptor chaperone 1): biochemical pActivity 6.15
